Compound: PD230979
Species: Homo sapiens
Database: Probes & Drugs

Targets (5):
- RORC (RAR related orphan receptor C): biochemical pActivity 4.62
- HTT (huntingtin): biochemical pActivity 4.95
- LMNA (lamin A/C): biochemical pActivity 5.28
- FTL (ferritin light chain): biochemical pActivity 5.15
- MAPT (microtubule associated protein tau): biochemical pActivity 4.8
